Organism: Homo sapiens
Source: ChEA3 tissue library, endocrine glands
Content: genes co-expressed with the factor in samples of this tissue

Co-expressed genes (300):
BACC1, RPS17P2, CBX1P2, UQCRC2P1, CTD-3107M8.2, KRT8P43, TFF1, CCDC106, CTBP2P4, NT5C, GPR171, RP11-242D8.3, HUS1B, RP11-439A17.5, CCDC42, RPL35P9, C9, RPL30P13, RPS24P18, RP11-555H23.1, RPS4XP15, RP11-32P22.1, LA16C-349E11.1, RPL19P18, HNRNPA1P52,
NDUFA3P6, OR10R1P, RP11-402P6.3, RP11-402P6.4, UBL5P2, PPIAP28, RP11-114F3.2, RP11-22B10.3, NDUFB1P2, RPS5P3, RP11-155G14.1, CBX3P4, AAAS, PRELID3BP11, CTD-2186M15.1, OR52R1, BIRC8, PPIAP30, MRPS21P6, RP11-151H2.3, GTF2F2P1, HNRNPA1P18, RP11-355K23B.1, RP11-382N13.1, TPT1P12,
ADPRM, SUMO2P7, MTND5P17, RARRES2P11, RP11-548N1.1, RPS4XP10, CTA-268H5.9, RNPS1P1, RP11-10D7.5, PRELID3BP6, RP3-347M6.2, RP11-174E22.2, RP11-925D8.1, KNOP1P4, PIGPP3, RP11-19J5.1, RPS18P1, ELOCP32, AC098592.6, CYB5AP4, HMGB3P19, CTD-2538A21.1, CTB-180A7.8, RP11-701B6.1, RPS24P1,
CTD-2530H12.5, BORCS8P1, RPL35AP19, RP11-255I10.1, COX6CP7, HSPA8P15, AC079305.5, GSTO3P, RP11-52B19.1, PRDX2P2, RPS3AP52, RP11-276H19.4, NPM1P28, RPL31P41, RP1-253B10.1, NDUFB4P3, RP11-248E9.7, ARHGAP42P1, AC097713.5, SUMO2P10, RPS3AP35, RP1-13D10.5, DUX4L16, RP11-750I4.2, FNTAP1,
HMGN2P24, RP11-322E11.1, RP13-225O21.5, AP000721.4, SLC45A2, RP11-710E1.1, HMGN1P4, RP3-334F4.2, NPM1P32, TATDN2P1, WDR82P1, RP11-30M20.1, TBC1D22A, RP11-271C24.3, RP11-791G16.4, UBE2NL, PTPN20CP, AC005229.7, RP11-318G8.2, IL20RA, CTD-2555K7.1, EEF1A1P21, SURF1, AC017078.1, RPS7P8,
CHCHD3P3, RPL23AP77, KRT18P58, AC013410.1, RP11-93H12.3, MORF4L1P5, CFAP53, RP11-72B4.2, CTB-152G17.4, NUDT10, COX6A1P3, ELL3, RP11-471L13.3, RP11-29O6.2, AC138649.1, MYL6P4, RP11-708H21.1, RP5-837J1.1, HNRNPA3P10, DCTD, ATP1B3P1, RP11-540B6.2, RP11-65E22.2, CTB-85P21.1, RP11-15K19.2,
EIF5P2, RPL35P8, HSD3BP4, GAPDHP28, RPL29P22, RP13-235E23.1, AC079776.4, FAM78B, RP11-446E24.4, RPL23AP44, RP11-57G10.1, SHISAL2B, RP11-172C16.4, CTA-714B7.4, POLD2P1, RPS3AP53, RPL21P111, PHB1P11, MFSD1P1, RP11-641C17.4, MORF4, CTD-2562G15.2, RPL35AP31, AC013399.3, TPT1P2,
MRPL38, AC024082.3, RP11-422P24.9, RIMKLBP2, DDX3P3, HDHD2, RP13-580B18.1, AKR1B1P7, RP11-229M1.2, NDUFB8P2, RP11-459A10.1, NUTF2P3, RP11-335F8.2, HNRNPA1P67, CAMKV, AC125238.2, EIF4A1P8, RP11-69L16.3, GCHFR, RP11-274M17.1, RP11-28P17.3, IDUA, MTND5P23, AL590762.6, HMGN2P25,
CZIB, UCK1, LA16C-306E5.1, HTR3A, FKBPL, AC093107.7, RP11-278L15.6, CCT7P1, VDAC1P11, RPL7L1P1, ASLP1, SLC41A3, WDR25, RP11-457M11.6, KRT18P29, AC092651.1, USP17L6P, ITPA, CTD-2301A4.3, ATP5F1AP7, RP11-334E6.2, CTC-360G5.8, RP11-496H15.2, TPM3P8, BORCS8-MEF2B,
AC125232.1, RP11-460E7.8, ZNF485, TSTD1, RPL17P19, RPL15, WDR46, NPIPB11, C17orf100, RP11-484D2.3, GEMIN8, HNRNPA1P61, CTB-70D19.1, MAP2K4P1, RPL21P67, H3P12, RP11-112N19.2, LAPTM4BP2, RP11-334L9.1, RP11-864I4.1, RPS23P1, INTS5, TMEM186, MTND1P22, VPREB3,
TPT1P7, HNRNPA1P23, TMEFF2, RP11-537E18.1, YTHDF2P1, RP5-1118D24.2, CALM2P1, AC104308.2, DERL2, RP11-173A6.2, TUSC1, CTA-242H14.1, RNF138P1, C2orf76, RP11-706O15.8, PCDH15, POLR1E, AC083899.3, GS1-309P15.4, IRF2BP1, RP11-549A6.1, RPL27AP8, LYSMD2, ASB7, RPL22P11,
ACTG1P1, NPM1P52, AC006042.8, GAPDHP59, WDR53, CORO1B, RP11-195F19.29, SINHCAFP1, HOXD9, RP11-709P2.1, AC015977.5, TPI1P3, CTD-2046J7.1, MRPL57, OPN1MW3, MAGED1, CHCHD4, RPL23AP59, DELE1, SAAL1, RP11-259P15.1, RPL18AP7, WRNIP1, GNPAT, SPATC1L

Transcription factor: ZNF691 (zinc finger protein 691)
